GO0051568 histone h3 k4 methylation
Homo sapiens, miEAA, miRWalk GO mature

microRNAs (57):
hsa-let-7d-5p, hsa-let-7e-5p, hsa-miR-1-3p, hsa-miR-103a-3p, hsa-miR-106b-3p, hsa-miR-106b-5p, hsa-miR-122-5p, hsa-miR-1224-3p, hsa-miR-1227-3p, hsa-miR-1229-3p, hsa-miR-124-3p, hsa-miR-125b-2-3p, hsa-miR-125b-5p, hsa-miR-128-3p, hsa-miR-1301-3p, hsa-miR-130b-3p, hsa-miR-151a-5p, hsa-miR-15b-5p, hsa-miR-16-5p, hsa-miR-17-5p, hsa-miR-186-5p, hsa-miR-18a-3p, hsa-miR-193a-3p, hsa-miR-193b-3p, hsa-miR-196a-5p,
hsa-miR-196b-5p, hsa-miR-197-3p, hsa-miR-222-3p, hsa-miR-25-3p, hsa-miR-26b-5p, hsa-miR-27a-3p, hsa-miR-30a-3p, hsa-miR-30a-5p, hsa-miR-30c-5p, hsa-miR-32-5p, hsa-miR-320a-3p, hsa-miR-320b, hsa-miR-324-3p, hsa-miR-335-5p, hsa-miR-339-5p, hsa-miR-34a-5p, hsa-miR-361-5p, hsa-miR-484, hsa-miR-615-3p, hsa-miR-652-3p, hsa-miR-7-5p, hsa-miR-708-5p, hsa-miR-744-5p, hsa-miR-760, hsa-miR-766-3p,
hsa-miR-877-3p, hsa-miR-877-5p, hsa-miR-9-5p, hsa-miR-92a-3p, hsa-miR-92b-3p, hsa-miR-93-5p, hsa-miR-940
